Organism: Danio rerio
Source: FishEnrichr library GO Biological Process GeneRIF Predicted zscore
Set type: genes predicted for the term from their co-expression with genes already linked to it

Genes (92):
ackr3b acvrl1 ahr2 amotl2a aqp1a.1 aqp3a aqp8a.1 atoh8 cav1 cavin1b ccdc80 cd2ap cdh5 cldn5a cldnb col18a1a col1a1b crabp2a creb3l2 crip2 crispld2 cxcl18b cyp26b1 dusp6 edn1
ednraa egfl7 egfra ehd1b eng esama flt1 flt4 fosab fosl2 foxc1b foxq1a foxq1b frem1b gadd45ab gas6 gna12a grhl1 heg1 hey2 hmox1a hoxc9a hspg2 igf2b il4r.1
jdp2b jupa kank3 kdr kdrl klf6a krt8 loxl3b ltbp3 lum mmp14a mmp14b mmp2 myo1cb net1 notch1b pard6gb plod1a ptges ptgs2a rap1b rbp4 sdc2 sdc4 sfrp5
slit3 smad1 socs3a sox18 sox7 sparc spry4 stab2 tcf21 tgfb3 tie1 tmem88a tp63 usb1 wls wnt4 yap1

Gene set: regulation of blood vessel endothelial cell migration (GO:0043535)
